Organism: Homo sapiens
Source: Rat Genome Database disease ontology annotations
Evidence codes: EXP inferred from experiment; IAGP association of genotype and phenotype

Genes annotated directly (3):
- CYP1B1 (cytochrome P450 family 1 subfamily B member 1): EXP from CTD; IAGP from ClinVar PMID:10655546; IAGP from ClinVar PMID:11527932; 4 more
- LTBP2 (latent transforming growth factor beta binding protein 2): EXP from CTD; IAGP from ClinVar PMID:17576681; IAGP from ClinVar PMID:25741868
- TEK (TEK receptor tyrosine kinase): EXP from CTD

Disease: Glaucoma 3, Primary Infantile, B
Identifier: DOID:9007147
Synonyms: GLC3B; GLC3, TYPE B; Primary congenital glaucoma type 3B; Primary congenital glaucoma type B
Parent terms: is a primary congenital glaucoma; is a glaucoma
